Methyltransferase
Homo sapiens, Human Protein Atlas

Genes (182):
ALKBH8 ANTKMT AS3MT ASH1L ASMT ASMTL ATPSCKMT BCDIN3D BHMT BHMT2 BUD23 CAMKMT CARM1 CARNMT1 CMTR1 CMTR2 COMT COMTD1 COQ3 COQ5 CSKMT DCPH1 DIMT1 DNMT1 DNMT3A
DNMT3B DOT1L DPH5 ECE2 EEF1AKMT1 EEF1AKMT2 EEF1AKMT3 EEF1AKMT4 EEF1AKMT4-ECE2 EEF2KMT EHMT1 EHMT2 EMG1 ETFBKMT EZH1 EZH2 FAM86B1 FAM86B2 FBL FBLL1 FTSJ1 FTSJ3 GAMT GNMT HEMK1
HEMK2 HENMT1 HNMT ICMT INMT KMT2A KMT2B KMT2C KMT2D KMT5A KMT5B KMT5C LCMT1 LCMT2 LRTOMT MECOM MEPCE METTL1 METTL13 METTL15 METTL16 METTL18 METTL21A METTL21C METTL22
METTL23 METTL24 METTL25 METTL2A METTL2B METTL3 METTL4 METTL5 METTL6 METTL9 MGMT MRM1 MRM2 MRM3 MTR NDUFAF5 NDUFAF7 NNMT NOP2 NSD1 NSD2 NSD3 NSUN2 NSUN3 NSUN4
NSUN5 NSUN6 NSUN7 NTMT1 NTMT2 PCIF1 PCMT1 PEMT PNMT PRDM1 PRDM11 PRDM13 PRDM14 PRDM15 PRDM16 PRDM2 PRDM4 PRDM5 PRDM6 PRDM7 PRDM8 PRDM9 PRMT1 PRMT2 PRMT3
PRMT5 PRMT6 PRMT7 PRMT8 PRMT9 RNMT RRP8 SAMTOR SETD1A SETD1B SETD2 SETD3 SETD4 SETD5 SETD6 SETD7 SETD9 SETDB1 SETDB2 SETMAR SMYD1 SMYD2 SMYD3 SMYD4 SMYD5
SPOUT1 SUV39H1 SUV39H2 TARBP1 TFB1M TFB2M TGS1 THUMPD2 THUMPD3 TMT1A TMT1B TPMT TRDMT1 TRMO TRMT1 TRMT10A TRMT10B TRMT10C TRMT11 TRMT13 TRMT1L TRMT2A TRMT2B TRMT44 TRMT5
TRMT61A TRMT61B TRMT9B TYMS TYW3 VCPKMT ZCCHC4
